Gene list: PC(18:3(6Z,9Z,12Z)/16:1(9Z))
Species: Homo sapiens
Database: Harmonizome dataset HMDB Metabolites of Enzymes
Link: http://www.hmdb.ca/metabolites/HMDB08167
Set type: metabolite
Association: protein-metabolite associations by manual literature curation
Measurement: association by literature curation

Genes (77):
- PCYT1A (phosphate cytidylyltransferase 1A, choline)
- ATP11A (ATPase phospholipid transporting 11A)
- ATP10B (ATPase phospholipid transporting 10B (putative))
- CHKA (choline kinase alpha)
- PLA2G6 (phospholipase A2 group VI)
- CEPT1 (choline/ethanolamine phosphotransferase 1)
- SCGB1A1 (secretoglobin family 1A member 1)
- ATP11C (ATPase phospholipid transporting 11C (ATP11C blood group))
- PLA2G4C (phospholipase A2 group IVC)
- PLA2G2F (phospholipase A2 group IIF)
- PLA2G4E (phospholipase A2 group IVE)
- CHPT1 (choline phosphotransferase 1)
- SGMS2 (sphingomyelin synthase 2)
- PLA2G4B (phospholipase A2 group IVB)
- PLA2G3 (phospholipase A2 group III)
- PLSCR3 (phospholipid scramblase 3)
- PLD6 (phospholipase D family member 6)
- LYPLA2 (lysophospholipase 2)
- PLSCR5 (phospholipid scramblase family member 5)
- PLA2G2E (phospholipase A2 group IIE)
- LPCAT2 (lysophosphatidylcholine acyltransferase 2)
- PLA2G1B (phospholipase A2 group IB)
- PLSCR4 (phospholipid scramblase 4)
- PCYT1B (phosphate cytidylyltransferase 1B, choline)
- PLD1 (phospholipase D1)
- ATP8B4 (ATPase phospholipid transporting 8B4 (putative))
- PLA2G12A (phospholipase A2 group XIIA)
- LCAT (lecithin-cholesterol acyltransferase)
- PLD4 (phospholipase D family member 4)
- ATP8B2 (ATPase phospholipid transporting 8B2)
- APOA5 (apolipoprotein A5)
- ATP8B1 (ATPase phospholipid transporting 8B1)
- PITPNM3 (PITPNM family member 3)
- PLA2G4F (phospholipase A2 group IVF)
- PLA2G4D (phospholipase A2 group IVD)
- PLTP (phospholipid transfer protein)
- PEBP1 (phosphatidylethanolamine binding protein 1)
- PITPNM1 (phosphatidylinositol transfer protein membrane associated 1)
- MOGAT2 (monoacylglycerol O-acyltransferase 2)
- LPCAT1 (lysophosphatidylcholine acyltransferase 1)
- PLA2G2C (phospholipase A2 group IIC)
- ATP10A (ATPase phospholipid transporting 10A (putative))
- PLSCR2 (phospholipid scramblase 2)
- PITPNM2 (phosphatidylinositol transfer protein membrane associated 2)
- PLA2G5 (phospholipase A2 group V)
- ATP8A1 (ATPase phospholipid transporting 8A1)
- ATP9A (ATPase phospholipid transporting 9A)
- CLC (Charcot-Leyden crystal galectin)
- ARFGAP1 (ARF GTPase activating protein 1)
- ATP8B3 (ATPase phospholipid transporting 8B3)
- PLA2G2A (phospholipase A2 group IIA)
- PEBP4 (phosphatidylethanolamine binding protein 4)
- PLA2G12B (phospholipase A2 group XIIB)
- PLA2G10 (phospholipase A2 group X)
- PEMT (phosphatidylethanolamine N-methyltransferase)
- ATP10D (ATPase phospholipid transporting 10D (putative))
- PLD2 (phospholipase D2)
- PLSCR1 (phospholipid scramblase 1)
- ABCB4 (ATP binding cassette subfamily B member 4)
- PCTP (phosphatidylcholine transfer protein)
- ATP11B (ATPase phospholipid transporting 11B (putative))
- PLD3 (phospholipase D family member 3)
- PLA2G2D (phospholipase A2 group IID)
- BDH1 (3-hydroxybutyrate dehydrogenase 1)
- PLB1 (phospholipase B1)
- PITPNA (phosphatidylinositol transfer protein alpha)
- PNPLA6 (patatin like domain 6, lysophospholipase)
- SGMS1 (sphingomyelin synthase 1)
- PLA2G4A (phospholipase A2 group IVA)
- LRAT (lecithin retinol acyltransferase)
- ATP8A2 (ATPase phospholipid transporting 8A2)
- PTDSS1 (phosphatidylserine synthase 1)
- PLCD3 (phospholipase C delta 3)
- PITPNB (phosphatidylinositol transfer protein beta)
- LYPLA1 (lysophospholipase 1)
- LPCAT3 (lysophosphatidylcholine acyltransferase 3)
- PLA2G15 (phospholipase A2 group XV)
